# proline-tRNA ligase activity

Organism: Xenopus laevis
Source: Gene Ontology annotations
Aspect: molecular function
Evidence codes: IEA electronic annotation

Catalysis of the reaction: ATP + L-proline + tRNA(Pro) = AMP + diphosphate + L-prolyl-tRNA(Pro).

Genes annotated directly (3):
- eprs1.L (glutamyl-prolyl-tRNA synthetase 1 L homeolog): enables, IEA
- eprs1.S (glutamyl-prolyl-tRNA synthetase 1 S homeolog): enables, IEA
- pars2.L (prolyl-tRNA synthetase 2, mitochondrial L homeolog): enables, IEA

Identifier: GO:0004827
Synonyms: prolyl-tRNA synthetase activity
Parent terms: is a aminoacyl-tRNA ligase activity
